Organism: Homo sapiens
Source: Harmonizome dataset GeneSigDB Published Gene Signatures
Set type: PubMedID
Association: gene-PubMedID associations by PubMedID of publication reporting gene signature
Measurement: association by data aggregation

Genes (65):
- ACOXL (acyl-CoA oxidase like)
- ACTA1 (actin alpha 1, skeletal muscle)
- ADRB1 (adrenoceptor beta 1)
- ALPK2 (alpha kinase 2)
- ANKDD1A (ankyrin repeat and death domain containing 1A)
- ATP12A (ATPase H+/K+ transporting non-gastric alpha2 subunit)
- CALR3 (calreticulin 3)
- CBLIF (cobalamin binding intrinsic factor)
- CLCA1 (chloride channel accessory 1)
- CLCA2 (chloride channel accessory 2)
- CLEC1A (C-type lectin domain family 1 member A)
- CMTM5 (CKLF like MARVEL transmembrane domain containing 5)
- COMP (cartilage oligomeric matrix protein)
- CYB561D1 (cytochrome b561 family member D1)
- CYP3A4 (cytochrome P450 family 3 subfamily A member 4)
- DEFB114 (defensin beta 114)
- DGKG (diacylglycerol kinase gamma)
- DNAAF3 (dynein axonemal assembly factor 3)
- FADS6 (fatty acid desaturase 6)
- FEZF2 (FEZ family zinc finger 2)
- FOXR1 (forkhead box R1)
- FRMD7 (FERM domain containing 7)
- FUT9 (fucosyltransferase 9)
- GPR78 (G protein-coupled receptor 78)
- HABP2 (hyaluronan binding protein 2)
- IGFBP1 (insulin like growth factor binding protein 1)
- IL21 (interleukin 21)
- KCNJ3 (potassium inwardly rectifying channel subfamily J member 3)
- KIR3DL2 (killer cell immunoglobulin like receptor, three Ig domains and long cytoplasmic tail 2)
- LBP (lipopolysaccharide binding protein)
- MMP10 (matrix metallopeptidase 10)
- MMP8 (matrix metallopeptidase 8)
- MSC (musculin)
- MYBPH (myosin binding protein H)
- MYOT (myotilin)
- NCKAP1L (NCK associated protein 1 like)
- NEUROG3 (neurogenin 3)
- NR1I2 (nuclear receptor subfamily 1 group I member 2)
- OOSP2 (oocyte secreted protein 2)
- OSR1 (odd-skipped related transcription factor 1)
- PCDHGB6 (protocadherin gamma subfamily B, 6)
- PPP1R14C (protein phosphatase 1 regulatory inhibitor subunit 14C)
- RAB30 (RAB30, member RAS oncogene family)
- RAB39A (RAB39A, member RAS oncogene family)
- RBP4 (retinol binding protein 4)
- RESP18 (regulated endocrine specific protein 18)
- RNASE3 (ribonuclease A family member 3)
- RNF182 (ring finger protein 182)
- RNU12 (RNA, U12 small nuclear)
- RXFP3 (relaxin family peptide receptor 3)
- SAMD7 (sterile alpha motif domain containing 7)
- SCRT2 (scratch family transcriptional repressor 2)
- SLC10A4 (solute carrier family 10 member 4)
- SLC15A1 (solute carrier family 15 member 1)
- SLC18A1 (solute carrier family 18 member A1)
- SLC19A3 (solute carrier family 19 member 3)
- SLC22A10 (solute carrier family 22 member 10 (gene/pseudogene))
- SLC23A1 (solute carrier family 23 member 1)
- SMYD1 (SET and MYND domain containing 1)
- TDRD1 (tudor domain containing 1)
- TMEM255A (transmembrane protein 255A)
- TNFAIP6 (TNF alpha induced protein 6)
- VN1R4 (vomeronasal 1 receptor 4)
- VNN1 (vanin 1)
- XKR5 (XK related 5)

Gene list: 19933690-TableS2
Study: PMID:19933690
Link: http://genesigdb.org/genesigdb/signaturedetail.jsp?signatureId=19933690-TableS2
